# tryptophan synthase activity

Organism: Schizosaccharomyces pombe
Source: Gene Ontology annotations
Aspect: molecular function
Evidence codes: IBA biological aspect of ancestor; IEA electronic annotation

Catalysis of the reaction: L-serine + (1S,2R)-1-C-(indol-3-yl)glycerol 3-phosphate = L-tryptophan + glyceraldehyde 3-phosphate + H2O.

Genes annotated directly (1):
- trp2 (tryptophan synthase): contributes to, IBA | enables, IEA

Identifier: GO:0004834
Parent terms: is a hydro-lyase activity
